Cell type: Connective tissue progenitor cell, Embryo
Species: Mus musculus
Database: CellMarker 2.0
Papers: The single-cell transcriptional landscape of mammalian organogenesis. Nature 2019 (PMID 30787437)
Tissue: Embryo
Condition: normal

Marker genes (6):
- Ror1 (receptor tyrosine kinase-like orphan receptor 1): experiment (PMID 30787437)
- Meox2 (mesenchyme homeobox 2): experiment (PMID 30787437)
- Adamts9 (ADAM metallopeptidase with thrombospondin type 1 motif 9): experiment (PMID 30787437)
- Il1rapl2 (interleukin 1 receptor accessory protein-like 2): experiment (PMID 30787437)
- Postn (periostin, osteoblast specific factor): experiment (PMID 30787437)
- Tgfb2 (transforming growth factor, beta 2): experiment (PMID 30787437)
